Hermansky-Pudlak syndrome 4
Mus musculus, Rat Genome Database disease ontology annotations

A Hermansky-Pudlak syndrome that has material basis in homozygous or compound heterozygous mutation in the HPS4 gene on chromosome 22q12.1.

Identifier: DOID:0060542
Synonyms: HPS4; HPS4-RELATED CONDITION
Parent terms: is a Hermansky-Pudlak syndrome
Evidence codes: IAGP association of genotype and phenotype; ISO sequence orthology

Genes annotated directly (1):
- Hps4 (HPS4, biogenesis of lysosomal organelles complex 3 subunit 2): IAGP from MouseDO; ISO from OMIM; ISO from ClinVar PMID:11836498
